Organism: Homo sapiens
Source: Enrichr library Rummagene transcription factors
Set type: gene sets mined from supplementary tables of open-access papers
Resource: https://rummagene.com/

Genes (131):
- ACTN1 (actinin alpha 1)
- ADGRG1 (adhesion G protein-coupled receptor G1)
- AHNAK2 (AHNAK nucleoprotein 2)
- ALDH1A3 (aldehyde dehydrogenase 1 family member A3)
- AMIGO2 (adhesion molecule with Ig like domain 2)
- APP (amyloid beta precursor protein)
- ARL4C (ARF like GTPase 4C)
- BAAT (bile acid-CoA:amino acid N-acyltransferase)
- BACE2 (beta-secretase 2)
- BICC1 (BicC family RNA binding protein 1)
- CALD1 (caldesmon 1)
- CCND2 (cyclin D2)
- CD24 (CD24 molecule)
- CDH2 (cadherin 2)
- CDH3 (cadherin 3)
- CDKN1A (cyclin dependent kinase inhibitor 1A)
- CDKN1C (cyclin dependent kinase inhibitor 1C)
- CDKN2A (cyclin dependent kinase inhibitor 2A)
- CDKN2B (cyclin dependent kinase inhibitor 2B)
- CHST3 (carbohydrate sulfotransferase 3)
- CLDN4 (claudin 4)
- CMTM3 (CKLF like MARVEL transmembrane domain containing 3)
- COL18A1 (collagen type XVIII alpha 1 chain)
- COL1A1 (collagen type I alpha 1 chain)
- COL4A2 (collagen type IV alpha 2 chain)
- COL5A1 (collagen type V alpha 1 chain)
- COL6A1 (collagen type VI alpha 1 chain)
- COL6A2 (collagen type VI alpha 2 chain)
- CRIP1 (cysteine rich protein 1)
- CRLF1 (cytokine receptor like factor 1)
- CST6 (cystatin E/M)
- DBN1 (drebrin 1)
- DKK3 (dickkopf Wnt signaling pathway inhibitor 3)
- DPYSL3 (dihydropyrimidinase like 3)
- DSP (desmoplakin)
- DST (dystonin)
- ECE1 (endothelin converting enzyme 1)
- ELK3 (ETS transcription factor ELK3)
- EPHB2 (EPH receptor B2)
- FBLIM1 (filamin binding LIM protein 1)
- FHL2 (four and a half LIM domains 2)
- FN1 (fibronectin 1)
- FSCN1 (fascin actin-bundling protein 1)
- FSTL1 (follistatin like 1)
- FSTL3 (follistatin like 3)
- GDF15 (growth differentiation factor 15)
- GPR87 (G protein-coupled receptor 87)
- HMGB3 (high mobility group box 3)
- HOMER3 (homer scaffold protein 3)
- IFI27 (interferon alpha inducible protein 27)
- IFI27L1 (interferon alpha inducible protein 27 like 1)
- IFI27L2 (interferon alpha inducible protein 27 like 2)
- IGFBP7 (insulin like growth factor binding protein 7)
- ITGA2 (integrin subunit alpha 2)
- ITGAV (integrin subunit alpha V)
- ITGB4 (integrin subunit beta 4)
- ITGB8 (integrin subunit beta 8)
- KCNN4 (potassium calcium-activated channel subfamily N member 4)
- KRT17 (keratin 17)
- KRT80 (keratin 80)
- LAMB3 (laminin subunit beta 3)
- LAMC2 (laminin subunit gamma 2)
- LBH (LBH regulator of Wnt signaling pathway)
- LFNG (LFNG O-fucosylpeptide 3-beta-N-acetylglucosaminyltransferase)
- LRRN1 (leucine rich repeat neuronal 1)
- MAB21L4 (mab-21 like 4)
- MAP2 (microtubule associated protein 2)
- MARCKS (myristoylated alanine rich protein kinase C substrate)
- MARCKSL1 (MARCKS like 1)
- MDFI (MyoD family inhibitor)
- MDK (midkine)
- MEX3A (mex-3 RNA binding family member A)
- MFAP2 (microfibril associated protein 2)
- MISP (mitotic spindle positioning)
- MMP14 (matrix metallopeptidase 14)
- MMP7 (matrix metallopeptidase 7)
- MXRA8 (matrix remodeling associated 8)
- MYRF (myelin regulatory factor)
- NEURL1B (neuralized E3 ubiquitin protein ligase 1B)
- NKAIN4 (sodium/potassium transporting ATPase interacting 4)
- NOTCH3 (notch receptor 3)
- NRG1 (neuregulin 1)
- OCIAD2 (OCIA domain containing 2)
- PALLD (palladin, cytoskeletal associated protein)
- PCP4 (Purkinje cell protein 4)
- PCSK1N (proprotein convertase subtilisin/kexin type 1 inhibitor)
- PDLIM4 (PDZ and LIM domain 4)
- PDLIM7 (PDZ and LIM domain 7)
- PERP (p53 apoptosis effector related to PMP22)
- PGM2L1 (phosphoglucomutase 2 like 1)
- PHACTR3 (phosphatase and actin regulator 3)
- PHLDB2 (pleckstrin homology like domain family B member 2)
- PIM1 (Pim-1 proto-oncogene, serine/threonine kinase)
- PLAU (plasminogen activator, urokinase)
- PLCXD2 (phosphatidylinositol specific phospholipase C X domain containing 2)
- PLD5 (phospholipase D family member 5)
- PLPP2 (phospholipid phosphatase 2)
- PMEPA1 (prostate transmembrane protein, androgen induced 1)
- PRSS1 (serine protease 1)
- PRSS2 (serine protease 2)
- PRSS23 (serine protease 23)
- PRSS3 (serine protease 3)
- PRSS3P2 (PRSS3 pseudogene 2)
- PTGS2 (prostaglandin-endoperoxide synthase 2)
- PXDN (peroxidasin)
- RAMP1 (receptor activity modifying protein 1)
- RBP1 (retinol binding protein 1)
- RND3 (Rho family GTPase 3)
- SEMA3C (semaphorin 3C)
- SERINC2 (serine incorporator 2)
- SLCO2A1 (solute carrier organic anion transporter family member 2A1)
- SOX4 (SRY-box transcription factor 4)
- SOX9 (SRY-box transcription factor 9)
- SPARC (secreted protein acidic and cysteine rich)
- SPOCK2 (SPARC (osteonectin), cwcv and kazal like domains proteoglycan 2)
- STMN1 (stathmin 1)
- TACSTD2 (tumor associated calcium signal transducer 2)
- TAGLN (transgelin)
- TINAGL1 (tubulointerstitial nephritis antigen like 1)
- TM4SF1 (transmembrane 4 L six family member 1)
- TMEM132A (transmembrane protein 132A)
- TMEM59L (transmembrane protein 59 like)
- TMEM98 (transmembrane protein 98)
- TPM1 (tropomyosin 1)
- TSPAN1 (tetraspanin 1)
- TSPAN6 (tetraspanin 6)
- TUBA1A (tubulin alpha 1a)
- TUBB3 (tubulin beta 3 class III)
- VCAN (versican)
- WNT7A (Wnt family member 7A)
- ZMAT3 (zinc finger matrin-type 3)

Gene set: PMC7439444-aba1972 Table S9.xlsx-NR1D1 motif-Nearest Ensembl NR1D1
Study: PMC7439444
